# Metallo-type non-peptidase homologs (M-NPH)

Organism: Drosophila melanogaster
Source: FlyBase gene groups

M14 non-peptidase homologs (M14-NPH) (2):
CG8945 CG42264

M67 non-peptidase homologs (M67-NPH) (3):
Rpn8 CSN6 Prp8

M12 non-peptidase homologs (M12-NPH) (1):
- mmd (mind-meld)

Neprilysin-like metalloendopeptidases (NEPL) (21):
- Nepl9 (Neprilysin-like 9)
- Nepl4 (Neprilysin-like 4)
- Nepl7 (Neprilysin-like 7)
- Nepl14 (Neprilysin-like 14)
- Nepl21 (Neprilysin-like 21)
- goe (gone early)
- Nepl17 (Neprilysin-like 17)
- Nepl20 (Neprilysin-like 20)
- Nepl6 (Neprilysin-like 6)
- Nepl11 (Neprilysin-like 11)
- Nepl5 (Neprilysin-like 5)
- Nepl16 (Neprilysin-like 16)
- Nepl18 (Neprilysin-like 18)
- Nepl15 (Neprilysin-like 15)
- Nepl19 (Neprilysin-like 19)
- Nepl3 (Neprilysin-like 3)
- Nepl13 (Neprilysin-like 13)
- Nepl8 (Neprilysin-like 8)
- Nepl12 (Neprilysin-like 12)
- frma (fra mauro)
- Nepl10 (Neprilysin-like 10)

M24 non-peptidase homologs (M24-NPH) (4):
CG32454 CG10576 dre4 CG6225

M1 non-peptidase homologs (M1-NPH) (6):
- CG2111 (uncharacterized protein)
- CG40470 (uncharacterized protein)
- CG4467 (uncharacterized protein)
- CG6071 (uncharacterized protein)
- CG9806 (uncharacterized protein)
- Taf2 (TBP-associated factor 2)

M19 non-peptidase homologs (M19-NPH) (1):
- CG5282 (uncharacterized protein)

M48 non-peptidase homologs (M48-NPH) (1):
CG7573

Sperm leucyl aminopeptidases (S-LAP) (8):
- S-Lap5 (Sperm-Leucylaminopeptidase 5)
- S-Lap1 (Sperm-Leucylaminopeptidase 1)
- S-Lap4 (Sperm-Leucylaminopeptidase 4)
- S-Lap3 (Sperm-Leucylaminopeptidase 3)
- S-Lap2 (Sperm-Leucylaminopeptidase 2)
- loopin-1 (loopin-1)
- S-Lap8 (Sperm-Leucylaminopeptidase 8)
- S-Lap7 (Sperm-Leucylaminopeptidase 7)

M3 non-peptidase homologs (M3-NPH) (1):
CG11771

Angiotensin-converting pseudoenzymes (ACE-PSEU) (4):
- Ance-2 (Ance-2)
- Ance-5 (Ance-5)
- Ance-3 (Ance-3)
- Ance-4 (Ance-4)

M16 non-peptidase homologs (M16-NPH) (2):
CG8728 UQCR-C2

Identifier: FBgg0001483
Parent terms: subgroup of Non-peptidase homologs (NPH)
Child terms with annotated genes: M14 non-peptidase homologs (M14-NPH) (2); M67 non-peptidase homologs (M67-NPH) (3); M12 non-peptidase homologs (M12-NPH) (1); Neprilysin-like metalloendopeptidases (NEPL) (21); M24 non-peptidase homologs (M24-NPH) (4); M1 non-peptidase homologs (M1-NPH) (6); M19 non-peptidase homologs (M19-NPH) (1); M48 non-peptidase homologs (M48-NPH) (1); Sperm leucyl aminopeptidases (S-LAP) (8); M3 non-peptidase homologs (M3-NPH) (1); Angiotensin-converting pseudoenzymes (ACE-PSEU) (4); M16 non-peptidase homologs (M16-NPH) (2)
